Organism: Homo sapiens
Source: Enrichr library CellMarker Augmented 2021
Set type: marker genes of a cell type
Resource: http://biocc.hrbmu.edu.cn/CellMarker/

Genes (10):
- SOX2 (SRY-box transcription factor 2)
- NEUROD1 (neuronal differentiation 1)
- DCX (doublecortin)
- DPYSL3 (dihydropyrimidinase like 3)
- ADGRG1 (adhesion G protein-coupled receptor G1)
- GFAP (glial fibrillary acidic protein)
- NGFR (nerve growth factor receptor)
- NES (nestin)
- NCAM1 (neural cell adhesion molecule 1)
- SLITRK6 (SLIT and NTRK like family member 6)

Gene list: Neural Progenitor cell:Brain
